GO term: aspartate transmembrane transport
Species: Macaca mulatta
Database: Gene Ontology annotations
Description: The process in which aspartate is transported across a lipid bilayer, from one side of a membrane to the other.
Identifier: GO:0015810
Parent terms: is a amino acid transmembrane transport; is a C4-dicarboxylate transport; is a acidic amino acid transport; is a nitrogen compound transport; is a carboxylic acid transmembrane transport
Child terms with annotated genes: D-aspartate transmembrane transport (3); L-aspartate transmembrane transport (10)
Aspect: biological process
Evidence codes: IBA biological aspect of ancestor; IEA electronic annotation

Genes annotated directly (5):
- SLC25A13 (solute carrier family 25 member 13): involved in, IEA; IBA
- SLC25A12 (solute carrier family 25 member 12): involved in, IEA; IBA
- LRRC8E (leucine rich repeat containing 8 VRAC subunit E): involved in, IBA; IEA
- LRRC8D (leucine rich repeat containing 8 VRAC subunit D): involved in, IBA; IEA
- SLC3A1 (solute carrier family 3 member 1): involved in, IEA

Genes annotated directly: involved in, IBA (5):
- SLC25A22 (solute carrier family 25 member 22)
- SLC25A18 (solute carrier family 25 member 18)
- LRRC8C (leucine rich repeat containing 8 VRAC subunit C)
- LRRC8B (leucine rich repeat containing 8 VRAC subunit B)
- LRRC8A (leucine rich repeat containing 8 VRAC subunit A)

Further genes annotated to more specific terms (6):
SLC1A2, SLC1A3, SLC1A1, SLC1A6, SLC1A4, SLC1A5
